microRNA set: negative regulation of platelet activation (GO:0010544)
Species: Homo sapiens
Database: miEAA, GO Annotations indirect mature

microRNAs (214):
hsa-let-7a-5p, hsa-let-7b-5p, hsa-let-7c-5p, hsa-let-7d-5p, hsa-let-7e-5p, hsa-let-7f-5p, hsa-let-7g-5p, hsa-let-7i-5p, hsa-miR-1-3p, hsa-miR-105-5p, hsa-miR-106a-5p, hsa-miR-106b-5p, hsa-miR-1206, hsa-miR-1207-5p, hsa-miR-122-5p, hsa-miR-1224-3p, hsa-miR-1233-5p, hsa-miR-1260a, hsa-miR-1260b, hsa-miR-1273h-5p, hsa-miR-129-5p, hsa-miR-1306-5p, hsa-miR-130a-3p, hsa-miR-130b-3p, hsa-miR-130b-5p,
hsa-miR-1343-3p, hsa-miR-139-3p, hsa-miR-140-5p, hsa-miR-143-3p, hsa-miR-143-5p, hsa-miR-146b-3p, hsa-miR-146b-5p, hsa-miR-149-3p, hsa-miR-155-5p, hsa-miR-16-5p, hsa-miR-17-5p, hsa-miR-181a-5p, hsa-miR-1827, hsa-miR-184, hsa-miR-1908-5p, hsa-miR-1909-3p, hsa-miR-1910-3p, hsa-miR-192-5p, hsa-miR-1976, hsa-miR-199a-3p, hsa-miR-199a-5p, hsa-miR-200c-3p, hsa-miR-203a-5p, hsa-miR-20a-5p, hsa-miR-20b-5p,
hsa-miR-2115-5p, hsa-miR-215-5p, hsa-miR-218-5p, hsa-miR-221-3p, hsa-miR-2276-3p, hsa-miR-24-3p, hsa-miR-25-5p, hsa-miR-26b-5p, hsa-miR-298, hsa-miR-29b-3p, hsa-miR-30b-3p, hsa-miR-3122, hsa-miR-3125, hsa-miR-3127-5p, hsa-miR-3135b, hsa-miR-3153, hsa-miR-3179, hsa-miR-3202, hsa-miR-335-3p, hsa-miR-335-5p, hsa-miR-34a-5p, hsa-miR-34b-3p, hsa-miR-34c-5p, hsa-miR-3612, hsa-miR-3614-5p,
hsa-miR-363-5p, hsa-miR-3652, hsa-miR-3655, hsa-miR-3689a-3p, hsa-miR-3689b-3p, hsa-miR-3689c, hsa-miR-3689d, hsa-miR-378g, hsa-miR-3916, hsa-miR-3927-3p, hsa-miR-3929, hsa-miR-423-3p, hsa-miR-4279, hsa-miR-4430, hsa-miR-4436a, hsa-miR-4436b-3p, hsa-miR-4437, hsa-miR-4451, hsa-miR-4458, hsa-miR-4478, hsa-miR-4500, hsa-miR-4524b-3p, hsa-miR-4533, hsa-miR-455-3p, hsa-miR-4632-5p,
hsa-miR-4640-5p, hsa-miR-4649-3p, hsa-miR-4668-5p, hsa-miR-4674, hsa-miR-4716-3p, hsa-miR-4719, hsa-miR-4722-5p, hsa-miR-4726-5p, hsa-miR-4728-5p, hsa-miR-4740-3p, hsa-miR-4747-5p, hsa-miR-4753-3p, hsa-miR-4763-3p, hsa-miR-4768-3p, hsa-miR-4768-5p, hsa-miR-4770, hsa-miR-4772-3p, hsa-miR-4797-5p, hsa-miR-483-5p, hsa-miR-485-5p, hsa-miR-488-3p, hsa-miR-5000-3p, hsa-miR-504-3p, hsa-miR-514a-3p, hsa-miR-514b-3p,
hsa-miR-5196-5p, hsa-miR-519a-3p, hsa-miR-519b-3p, hsa-miR-519c-3p, hsa-miR-519d-3p, hsa-miR-526b-3p, hsa-miR-532-3p, hsa-miR-543, hsa-miR-544a, hsa-miR-548ae-3p, hsa-miR-548ah-3p, hsa-miR-548aj-3p, hsa-miR-548am-3p, hsa-miR-548aq-3p, hsa-miR-548j-3p, hsa-miR-548x-3p, hsa-miR-5582-3p, hsa-miR-5681a, hsa-miR-5698, hsa-miR-578, hsa-miR-6079, hsa-miR-6088, hsa-miR-6132, hsa-miR-625-5p, hsa-miR-628-5p,
hsa-miR-630, hsa-miR-6499-3p, hsa-miR-650, hsa-miR-6500-3p, hsa-miR-6511a-5p, hsa-miR-660-3p, hsa-miR-662, hsa-miR-665, hsa-miR-6722-3p, hsa-miR-6730-5p, hsa-miR-6733-5p, hsa-miR-6735-5p, hsa-miR-6739-5p, hsa-miR-6742-3p, hsa-miR-6745, hsa-miR-6746-5p, hsa-miR-6747-3p, hsa-miR-6749-3p, hsa-miR-6758-5p, hsa-miR-6771-5p, hsa-miR-6778-3p, hsa-miR-6778-5p, hsa-miR-6779-5p, hsa-miR-6780a-5p, hsa-miR-6783-3p,
hsa-miR-6785-5p, hsa-miR-6794-5p, hsa-miR-6799-5p, hsa-miR-6808-5p, hsa-miR-6809-3p, hsa-miR-6812-3p, hsa-miR-6815-5p, hsa-miR-6817-3p, hsa-miR-6818-3p, hsa-miR-6831-5p, hsa-miR-6832-5p, hsa-miR-6833-3p, hsa-miR-6836-5p, hsa-miR-6851-5p, hsa-miR-6852-5p, hsa-miR-6856-5p, hsa-miR-6859-5p, hsa-miR-6865-5p, hsa-miR-6873-3p, hsa-miR-6879-5p, hsa-miR-6880-5p, hsa-miR-6883-5p, hsa-miR-6884-5p, hsa-miR-6885-3p, hsa-miR-6893-5p,
hsa-miR-6895-5p, hsa-miR-7106-5p, hsa-miR-7110-3p, hsa-miR-7160-5p, hsa-miR-7843-5p, hsa-miR-7847-3p, hsa-miR-7853-5p, hsa-miR-8075, hsa-miR-8485, hsa-miR-9-5p, hsa-miR-93-5p, hsa-miR-939-3p, hsa-miR-940, hsa-miR-98-5p
